GO term: NOS2-CD74 complex
Species: Mus musculus
Database: Gene Ontology annotations
Description: A protein complex comprising nitric oxide synthase 2 and CD74. This stable complex formation is thought to prevent CD74 degradation by caspases.
Identifier: GO:0035693
Parent terms: is a protein-containing complex
Aspect: cellular component
Evidence codes: IDA direct assay

Genes annotated directly (1):
- Cd74 (CD74 antigen (invariant polypeptide of major histocompatibility complex, class II antigen-associated)): part of, IDA PMID:18003616
